# Ear

Organism: Homo sapiens
Source: Enrichr library Jensen TISSUES
Set type: genes or proteins expressed in a tissue or cell type
Resource: http://tissues.jensenlab.org/

Genes (186):
A2M ACTA2 ACTB ACTG1 ADAMTS9 ADD3 ANAPC16 ANTXR1 ANXA2 APP ARF4 ATP1A2 BAMBI BCOR BTG1 C20orf202 CA3 CALHM1 CALM2 CCDC39 CCN2 CCN3 CCNI CEP152 CFAP144
CGA COCH COL11A1 COL1A1 COL1A2 COL2A1 COL3A1 COL4A1 COL9A1 COL9A2 COL9A3 COPS7B CPE CRISPLD1 CYP1B1 DAB2 DDX17 DHX15 EEF1A1 EFEMP1 EGR1 EIF1 EIF4G2 FN1 FOS
FOXC1 FTH1 GATC GLYATL1 GNAS GPM6B H3-3A HBG1 HBG2 HMGB1 HNRNPA1 HNRNPA2B1 HNRNPDL HSP90AA1 HSP90B1 HSPA1A IBSP ID3 IGF1 IL1RAPL1 ITM2A KCTD12 LAMB1 LHFPL6 LIN28B
LITAF LY6G5B MAP3K7 MARCHF6 MARCKS MCRIP2 MICB MON2 MTDH MTFP1 NACA NAP1L1 NID1 NID2 NPM1 NPNT NR2F2 NREP NRP1 OGN OTOR PABPC1 PAFAH1B2 PGAM1 PHIP
PIK3CA PKP4 PLP1 PMP22 PNISR POSTN PPIA PTN QKI RAB6B RAC1 RACK1 RBBP7 RELN RNASE9 RNF150 RPL13A RPL19 RPL21 RPL23 RPL23A RPL27 RPL3 RPL31 RPL32
RPL35A RPL37 RPL37A RPL4 RPL41 RPL6 RPL7 RPL7A RPL9 RPLP2 RPS11 RPS13 RPS15A RPS20 RPS23 RPS24 RPS25 RPS27 RPS3A RPS4X RPS6 RPS7 RTN4 RUNX2 S100B
SAMD4B SAT1 SCN7A SEPTIN2 SERBP1 SERPINB6 SESN3 SET SLC35F1 SMARCA5 SMIM14 SPARC SPP1 SPTBN1 STAU1 TAS2R60 TBL1XR1 TBX18 TICAM2 TIMP2 TIMP3 TMSB15A TMSB4X TPT1 TSC22D1
TSPAN7 TTC3 TUBA1A VCAN VIM WWTR1 XBP1 YWHAB ZBTB44 ZFAND5 ZMYND11
